Organism: Homo sapiens
Source: Harmonizome dataset DisGeNET Gene-Disease Associations
Set type: disease
Association: gene-disease associations curated from genetic association studies
Measurement: genetic association by data aggregation from genome-wide association and other genetic association studies

Genes (15):
- ACR (acrosin)
- CCR2 (C-C motif chemokine receptor 2)
- HLA-DQA1 (major histocompatibility complex, class II, DQ alpha 1)
- HLA-DRB1 (major histocompatibility complex, class II, DR beta 1)
- HMGB1 (high mobility group box 1)
- HSPE1 (heat shock protein family E (Hsp10) member 1)
- IFNA1 (interferon alpha 1)
- IFNA13 (interferon alpha 13)
- IFNK (interferon kappa)
- MX1 (MX dynamin like GTPase 1)
- RBM45 (RNA binding motif protein 45)
- SELP (selectin P)
- TREX1 (three prime repair exonuclease 1)
- VGLL3 (vestigial like family member 3)
- VSIR (V-set immunoregulatory receptor)

Gene list: Lupus Cutaneous
Link: https://www.disgenet.org/browser/0/1/0/C0746306
